DTNA (Homo sapiens): relations recorded in curated interaction databases

DTNA interacts with ACTA1 (HPRD) [PMID 12475945]; ACTB (BioGRID) [PMID 15834686, 20111909]; ADRA1D (IntAct/BioGRID) [PMID 18468998, 21115837, 26617989, 27382054]; AFDN (BioGRID) [PMID 34079125]; ANK3 (BioGRID) [PMID 34079125]; ANXA4 (BioGRID) [PMID 20111909]; APPL1 (IntAct/BioGRID) [PMID 23414517]; BRCA1 (BioGRID) [PMID 20111909]; BRK1 (BioGRID) [PMID 33961781]; C11orf52 (BioGRID) [PMID 34079125]; CARM1 (BioGRID) [PMID 24981860]; CASK (IntAct/BioGRID) [PMID 32707033]; CAV1 (BioGRID) [PMID 34079125]; CBX1 (IntAct) [PMID 21888893]; CD81 (IntAct) [PMID 32900848]; CFTR (IntAct) [PMID 36012204]; COG6 (IntAct/BioGRID) [PMID 28514442, 33961781]; CTDSPL (IntAct/BioGRID) [PMID 27880917]; CTNNA1 (BioGRID) [PMID 34079125]; CTNNAL1 (IntAct) [PMID 21115837]; CTNNB1 (BioGRID) [PMID 34079125]; DES (BioGRID) [PMID 20111909]; DIRAS3 (BioGRID) [PMID 34079125]; DMD (IntAct/BioGRID/HPRD) [PMID 9356463, 9419360, 10767429, 16448387, 28514442, 33961781]; DNAJC5 (BioGRID) [PMID 33957083].
DTNA interacts with DRP2 (IntAct/BioGRID/HPRD) [PMID 10767429]; DTNB (BioGRID/HPRD) [PMID 9419360, 14623885, 24981860]; DTNBP1 (IntAct/BioGRID/HPRD) [PMID 11316798, 16448387, 26186194, 28514442, 33961781]; EGFR (IntAct/BioGRID) [PMID 35384245]; ENTHD1 (BioGRID) [PMID 33961781]; EPB41L4A (BioGRID) [PMID 34079125]; ESR2 (BioGRID) [PMID 29509190]; EZR (BioGRID) [PMID 34079125]; FAM167A (IntAct/BioGRID) [PMID 28514442, 33961781]; FGFR1 (IntAct/BioGRID) [PMID 35384245]; FLOT1 (BioGRID) [PMID 34079125]; FYCO1 (IntAct/BioGRID) [PMID 26186194, 28514442, 33961781]; GFI1B (IntAct/BioGRID/HPRD) [PMID 16713569]; GJA1 (BioGRID) [PMID 34079125]; GSN (BioGRID) [PMID 20111909]; HMG20A (IntAct/BioGRID) [PMID 22570500, 28514442, 33961781]; HNRNPK (BioGRID) [PMID 20111909]; HNRNPL (BioGRID) [PMID 28611215]; HSP90AB1 (BioGRID) [PMID 20111909]; HSP90B1 (BioGRID) [PMID 20111909]; HSPA5 (BioGRID) [PMID 20111909]; HSPA8 (BioGRID) [PMID 20111909]; HSPA9 (BioGRID) [PMID 20111909]; HSPD1 (BioGRID) [PMID 20111909]; INSYN1 (BioGRID) [PMID 33961781].
DTNA interacts with KCNA4 (BioGRID) [PMID 33961781]; KCNJ12 (BioGRID/HPRD) [PMID 15024025]; KCNJ2 (IntAct) [PMID 32541000]; KCNK3 (IntAct) [PMID 36012204]; KRAS (BioGRID) [PMID 30639242, 34079125]; KRT8 (BioGRID) [PMID 34079125]; LAMTOR1 (BioGRID) [PMID 34079125]; LCK (BioGRID) [PMID 34079125]; LYN (BioGRID) [PMID 34079125]; MAGEE1 (HPRD) [PMID 14623885]; MARCKS (BioGRID) [PMID 34079125]; MARK1 (BioGRID) [PMID 36736316]; MARK2 (IntAct/BioGRID) [PMID 19615732, 36736316]; MARK3 (BioGRID) [PMID 36736316]; MLC1 (BioGRID) [PMID 19931615]; MYO1E (BioGRID) [PMID 22939629]; NMT1 (BioGRID) [PMID 26186194]; NTRK2 (IntAct/BioGRID) [PMID 35384245]; NUP62 (BioGRID) [PMID 22939629]; OCLN (BioGRID) [PMID 34079125]; P4HA1 (BioGRID) [PMID 33961781]; PARD3 (BioGRID) [PMID 34079125]; PDGFRA (IntAct/BioGRID) [PMID 35384245]; PDIA3 (BioGRID) [PMID 20111909]; PHB1 (BioGRID) [PMID 20111909].
DTNA interacts with PHKA1 (BioGRID) [PMID 20111909]; PKHD1 (BioGRID) [PMID 34079125]; PLEKHA2 (BioGRID) [PMID 33961781]; PLEKHA4 (BioGRID) [PMID 31091453]; POTEI (IntAct/BioGRID) [PMID 26186194, 28514442, 33961781]; PSEN1 (BioGRID) [PMID 22939629]; RAB2A (BioGRID) [PMID 34079125]; RAB30 (IntAct/BioGRID) [PMID 28514442, 33961781]; RAB35 (BioGRID) [PMID 34079125]; RAC1 (BioGRID) [PMID 31871319]; RECQL4 (BioGRID) [PMID 29229926]; RHOB (BioGRID) [PMID 34079125]; RHOG (BioGRID) [PMID 31871319]; RIT2 (BioGRID) [PMID 20111909]; ROR2 (IntAct/BioGRID) [PMID 35384245]; RPP25L (BioGRID) [PMID 33961781]; RPS6KA1 (BioGRID) [PMID 31678930]; SAR1A (BioGRID) [PMID 26186194]; SCRIB (IntAct) [PMID 26617989]; SEC23A (BioGRID) [PMID 22939629]; SEC24C (BioGRID) [PMID 22939629]; SGCA (HPRD) [PMID 10767327]; SGCB (HPRD) [PMID 10767327]; SGCD (HPRD) [PMID 10767327]; SGCG (HPRD) [PMID 10767327].
DTNA interacts with SGF29 (IntAct/BioGRID) [PMID 26186194, 28514442, 33961781]; SNTA1 (IntAct/BioGRID/HPRD) [PMID 9356463, 10747910, 12206805, 14623885, 18468998]; SNTB1 (IntAct/BioGRID/HPRD) [PMID 9356463, 10545507, 24981860]; SNTB2 (BioGRID/HPRD) [PMID 12206805, 24981860, 33961781]; SNTG1 (BioGRID/HPRD) [PMID 10747910, 33961781]; SNTG2 (IntAct/BioGRID/HPRD) [PMID 10747910, 28514442, 33961781]; SPZ1 (IntAct/BioGRID) [PMID 26186194, 28514442, 33961781, 35140242]; SSPN (HPRD) [PMID 10767327]; STAG1 (BioGRID) [PMID 20111909]; STAT3 (IntAct/BioGRID) [PMID 25814554]; STMN1 (BioGRID) [PMID 20111909]; STX4 (BioGRID) [PMID 34079125]; STX6 (BioGRID) [PMID 34079125]; STX7 (BioGRID) [PMID 34079125]; SYNC (HPRD) [PMID 11053421]; SYNM (IntAct/BioGRID/HPRD) [PMID 11353857]; TAGAP (BioGRID) [PMID 33961781]; TIAM1 (IntAct/BioGRID) [PMID 32203420]; TJP1 (BioGRID) [PMID 15834686]; TNIK (IntAct) [PMID 31413325]; TNIP2 (IntAct/BioGRID) [PMID 30561431]; TNS2 (BioGRID) [PMID 27432908, 28675297]; TPM3 (BioGRID) [PMID 20111909]; TRIM67 (BioGRID) [PMID 36215168]; TUBA1A (BioGRID) [PMID 20111909].
DTNA interacts with TUBB2B (BioGRID) [PMID 33961781]; TUBB3 (BioGRID) [PMID 20111909]; UTRN (IntAct/BioGRID/HPRD) [PMID 9701558, 10767429, 24981860, 35271311]; ZFPL1 (BioGRID) [PMID 34079125]; ZGPAT (IntAct/BioGRID) [PMID 24981860].
DTNA is in a complex with ACTB (CORUM) [PMID 15834686]; CTNNAL1 (CORUM) [PMID 22577143]; DAG1 (IntAct) [PMID 14681455, 19899002, 29068540]; DMD (IntAct) [PMID 14681455, 19899002, 29068540]; SGCA (IntAct) [PMID 14681455, 19899002, 29068540]; SGCB (IntAct) [PMID 14681455, 19899002, 29068540]; SGCD (IntAct) [PMID 14681455, 19899002, 29068540]; SGCG (IntAct) [PMID 14681455, 19899002, 29068540]; SNTA1 (IntAct) [PMID 14681455, 19899002, 29068540]; SNTB1 (IntAct) [PMID 14681455, 19899002, 29068540]; SSPN (IntAct) [PMID 14681455, 19899002, 29068540]; TJP1 (CORUM) [PMID 15834686]; UTRN (IntAct) [PMID 14681455, 19899002, 29068540].